# MAPK cascade (GO:0000165)

Organism: Caenorhabditis elegans
Source: WormEnrichr library GO Biological Process GeneRIF
Set type: genes linked to the term through PubMed papers that mention both

Genes (38):
- cebp-1 (CCAAT/enhancer-binding protein homolog 1)
- cpb-3 (Cytoplasmic polyadenylation element-binding protein 3)
- daf-2 (Insulin-like receptor subunit beta;Protein kinase domain-containing protein;receptor protein-tyrosine kinase)
- dlk-1 (Mitogen-activated protein kinase kinase kinase dlk-1)
- egl-1 (Programmed cell death activator egl-1)
- ets-4 (Transcription factor ets-4)
- fat-1 (Omega-3 fatty acid desaturase fat-1)
- fpn-1.1 (Solute carrier family 40 member)
- gld-1 (Female germline-specific tumor suppressor gld-1)
- glr-1 (Glutamate receptor 1)
- hsp-60 (Chaperonin homolog Hsp-60, mitochondrial;Heat shock protein 60)
- hsp-90 (Heat shock protein 90)
- ife-1 (Eukaryotic translation initiation factor 4E-1;eIF-4F 25 kDa subunit)
- jnk-1 (Stress-activated protein kinase jnk-1)
- kin-18 (Serine/threonine-protein kinase SULU)
- ksr-1 (Kinase suppressor of Ras A)
- lin-3 (EGF-like domain-containing protein;Protein lin-3)
- lin-45 (Raf homolog serine/threonine-protein kinase)
- lit-1 (Serine/threonine kinase NLK)
- madd-3 (Protein kinase domain-containing protein;putative dual specificity protein kinase madd-3)
- mig-15 (Serine/threonine-protein kinase mig-15)
- mpk-1 (Mitogen-activated protein kinase mpk-1)
- nape-1 (N-acyl-phosphatidylethanolamine-hydrolyzing phospholipase D 1)
- npr-19 (G-protein coupled receptors family 1 profile domain-containing protein)
- npr-32 (G-protein coupled receptors family 1 profile domain-containing protein)
- pmk-3 (Mitogen-activated protein kinase pmk-3;mitogen-activated protein kinase)
- ptrn-1 (Patronin (microtubule-binding protein) homolog)
- rack-1 (Small ribosomal subunit protein RACK1)
- rhgf-1 (Guanine nucleotide exchange factor)
- sek-1 (Dual specificity mitogen-activated protein kinase kinase sek-1)
- sek-3 (mitogen-activated protein kinase kinase)
- skn-1 (BZIP domain-containing protein;Protein skinhead-1)
- skr-1 (Skp1-related protein)
- svh-2 (Tyrosine-protein kinase receptor svh-2)
- tol-1 (TIR domain-containing protein)
- vdac-1 (putative voltage-dependent anion-selective channel)
- wdr-23 (DDB1- and CUL4-associated factor 11 homolog)
- wrm-1 (Armadillo repeat-containing protein wrm-1)
